Disease: Rift Valley Fever
Species: Homo sapiens
Database: DisGeNET, all sources
UMLS: C0035613
Class: Disease or Syndrome

Score below 0.1, mostly text-mined (45):
GTF2H2 ACTB ANXA6 CD40LG CRK MAPK14 CTNNB1 EIF4EBP1 EIF4G1 ERCC2 ERCC3 GTF2H1 GTF2H3 GTF2H4 IFNA2 IFNAR1 IL1B NUP98 MAPK1 STAT3 TERT THOP1 TNF AIMP2 SQSTM1
CD83 GRAP2 AHSA1 KHDRBS1 NUP62 RNF19A POLDIP2 FBXO3 DCTN4 XRN1 POLE4 POLD4 UBASH3B NLRP3 NUDT16 TRIM69 TICAM1 GTF2H5 LINC00273 H3P5
